# PMC6573790-supp 069211.118 Supplemental Table S7.xlsx-GBM Vs Cortex-Up-regulated Targets In GBM

Organism: Homo sapiens
Source: Enrichr library Rummagene signatures
Set type: gene sets mined from supplementary tables of open-access papers
Resource: https://rummagene.com/

Labelled up (46):
- LAPTM4B (lysosomal protein transmembrane 4 beta)
- CDC6 (cell division cycle 6)
- DHFR2 (dihydrofolate reductase 2)
- ADAM9 (ADAM metallopeptidase domain 9)
- STC1 (stanniocalcin 1)
- IGFBP5 (insulin like growth factor binding protein 5)
- CALD1 (caldesmon 1)
- NRP1 (neuropilin 1)
- ECT2 (epithelial cell transforming 2)
- SSR3 (signal sequence receptor subunit 3)
- SLC39A14 (solute carrier family 39 member 14)
- DAG1 (dystroglycan 1)
- B4GALT5 (beta-1,4-galactosyltransferase 5)
- FSTL1 (follistatin like 1)
- SLC1A5 (solute carrier family 1 member 5)
- PTBP1 (polypyrimidine tract binding protein 1)
- SOX11 (SRY-box transcription factor 11)
- TCF12 (transcription factor 12)
- CDK6 (cyclin dependent kinase 6)
- STC2 (stanniocalcin 2)
- COL5A1 (collagen type V alpha 1 chain)
- BCAT1 (branched chain amino acid transaminase 1)
- CDH6 (cadherin 6)
- TMED5 (transmembrane p24 trafficking protein 5)
- DCBLD2 (discoidin, CUB and LCCL domain containing 2)
- CPA4 (carboxypeptidase A4)
- GPX7 (glutathione peroxidase 7)
- LEPROT (leptin receptor overlapping transcript)
- RBBP9 (RB binding protein 9, serine hydrolase)
- DHFR (dihydrofolate reductase)
- PPP1CB (protein phosphatase 1 catalytic subunit beta)
- TWSG1 (twisted gastrulation BMP signaling modulator 1)
- PDGFRA (platelet derived growth factor receptor alpha)
- JAG1 (jagged canonical Notch ligand 1)
- SH3PXD2B (SH3 and PX domains 2B)
- TNC (tenascin C)
- SLC4A7 (solute carrier family 4 member 7)
- AGPAT5 (1-acylglycerol-3-phosphate O-acyltransferase 5)
- ITGAV (integrin subunit alpha V)
- SSR1 (signal sequence receptor subunit 1)
- EGFR (epidermal growth factor receptor)
- PTGFRN (prostaglandin F2 receptor inhibitor)
- TMX1 (thioredoxin related transmembrane protein 1)
- NRAS (NRAS proto-oncogene, GTPase)
- IL17RD (interleukin 17 receptor D)
- ITGB8 (integrin subunit beta 8)

Study: PMC6573790
